Organism: Mus musculus
Source: MSigDB 2026.2.Mm, Mammalian Phenotype Ontology

Members (17):
- Sgk3 (serum/glucocorticoid regulated kinase 3)
- Nsun2 (NOL1/NOP2/Sun domain family member 2)
- Nom1 (nucleolar protein with MIF4G domain 1)
- Tbk1 (TANK-binding kinase 1)
- Nf1 (neurofibromin 1)
- Clock (clock circadian regulator)
- Fgf5 (fibroblast growth factor 5)
- Lmna (lamin A)
- Trpc4ap (transient receptor potential cation channel, subfamily C, member 4 associated protein)
- Acer1 (alkaline ceramidase 1)
- Gsdma3 (gasdermin A3)
- Dsg4 (desmoglein 4)
- Dgat1 (diacylglycerol O-acyltransferase 1)
- Fa2h (fatty acid 2-hydroxylase)
- Bmal1 (basic helix-loop-helix ARNT like 1)
- Rassf9 (Ras association (RalGDS/AF-6) domain family (N-terminal) member 9)
- Gk5 (glycerol kinase 5)

Gene list: MP_ABNORMAL_HAIR_CYCLE_ANAGEN_PHASE
anomaly in the growth phase of the hair cycle
Exact source: MP:0008858
